# JUNB (JunB proto-oncogene, AP-1 transcription factor subunit)

Organism: Homo sapiens
Source: ChEA3 tissue library, skin
Content: genes co-expressed with the factor in samples of this tissue

Co-expressed genes (300):
CSRNP1 ITPKC ZFP36 SACK1G ETS2 PIM3 PER1 CH507-42P11.8 ZBTB7B EPHB3 CRYBG2 CEBPA HIP1R MYC BAIAP2 RALGDS JUP PKP3 GRB7 PIM1 SLC25A25 ITPRIP ZC3H12A DUSP1 IER2
EVPL IFFO2 CEBPD TRIM29 PPP1R13L BTG2 RXRA JUN CASZ1 CAMSAP3 HR SACK1H OVOL1 PPL NRARP KLF4 NFKBIA RNF225 TENT5B NBEAL2 B4GALNT3 PKP1 CLTB ARHGEF5 NR4A1
SPINT1 CDC42BPG NR1D1 GRHL3 CRB3 LLGL2 SPTBN2 MINK1 LAD1 ARHGEF4 CEP170B INAVA MARK2 LYPD3 ARHGAP27 MFSD2A EFNA3 OPLAH IL17RC RBBP8NL KLHL21 NHSL3 DUSP8 DMKN EPS8L1
PAK6 GNA15 ATG2A ARHGEF34P ATF3 KLC3 DLL1 TOM1L2 LTB4R2 KDM6B EPS8L2 ADAM15 RHOB SCNN1B CNOT12 TACSTD2 PHYHIP THBD GJB3 PLCH2 ITPR3 IRX4 NOTCH1 SH3GLB2 NOD2
FOSB MROH1 TOLLIP RHOV ZNF750 EFNA1 SFN WNT3A FURIN C6orf132 KRT80 MKNK2 ST14 AMN TACC2 KCTD11 MAP3K6 IL36R PLEKHN1 TGM1 GRK2 PHLDB3 PPP1R15A BICD2 RAB40C
DNAJB1 H1-10 RAPGEFL1 HS3ST6 SBSN PTK2B CBLC NOTCH3 CELSR2 DUSP2 PLA2G4B HSPB1 NIPAL4 JUND PLA2G4F C15orf62 TSNARE1 GLTPD2 ELMO3 TNS4 CEBPB BICDL1 PRSS8 SLC66A2 RARG
MYH14 SDC1 NAPRT TBC1D10A LAMA5 MIB2 CA12 DEGS2 SBNO2 SLC10A6 CRY2 MAFK TINCR ARHGEF10L LIMK2 CYP4F22 ZNF385A SYNGR2 TNFAIP3 LOC440461 KLF13 IRX3 SYTL1 VPS37B SBF1
KRT17P1 GGT6 DOCK6 SULT2B1 SSH3 ESRP2 ENTPD2 HSPA1B MBD1 ALS2CL MAPKBP1 SDCBP2 KLK11 DGCR2 PLEKHM1 PWWP2B RASD1 EFNB1 SOWAHC TMEM79 ABLIM2 RNF39 VPS51 IL34 SEMA4A
SLC27A4 MYO18A FBRS ANO9 TSKU DUOX1 SLC37A2 LCE1A TMEM238L IL17RE RP11-5A19.5 DNAJB2 PPP1R1B IMPA2 PLEKHG5 CLDN1 PPFIA3 JAG2 SEMA3F TMPRSS13 ZNF598 TMEM102 KRT17 SCRIB TICAM1
DENND1C BHLHE40 BCR MICALL1 FOXN1 MAPK13 ACADVL OGDH PTK6 GPRIN2 DEF6 COXFA4L2 BRD1 TNK2 DUSP7 PRRG2 RNF19B PLEKHH3 CELSR1 GPRC5C PLD2 RP11-98L5.5 UBAP1 KDM5C AVPI1
ZNF710 RASSF5 EPN2 GJB4 TMBIM1 TOM1 MYO5B C2CD4D GRAMD4 ATP6V1B1 ZNF316 MOB2 ARC DTX2 RASSF7 TRPV3 PGLYRP3 SLC22A23 SMURF1 FOSL2 EPHA2 CPTP DUOXA1 SPSB3 STX11
SACK1F KCNK7 PLEKHG3 TMEM259 MAB21L4 MIDN CCDC9 LY6D JMJD7-PLA2G4B TMEM63B HBEGF HSPB8 COL17A1 NOXA1 SH3BP1 HAS1 CLUH HDAC5 ESRRA LMNTD2 AHNAK2 ALOXE3 PRSS22 TJP2 DDR1
